Escherichia phage N4: curated Gene Ontology annotations
Source: UniProt-GOA
Evidence codes: EXP inferred from experiment

5'-3' RNA polymerase activity (molecular function, GO:0034062)
- 50 (Virion DNA-directed RNA polymerase): enables, EXP PMID:21321236
